Organism: Saccharomyces cerevisiae S288C
Source: Saccharomyces Genome Database phenotype annotations

Genes whose perturbation gives this phenotype (152):
- AEP1: null, systematic mutation set, deletion mutant is liposensitive PMID:24273168
- AIM10: null, systematic mutation set, deletion mutant is liposensitive PMID:24273168
- AIM22: null, systematic mutation set, deletion mutant is liposensitive PMID:24273168
- ARO1: null, systematic mutation set, deletion mutant is liposensitive PMID:24273168
- ARO2: null, systematic mutation set, deletion mutant is liposensitive PMID:24273168
- ARV1: null, systematic mutation set, deletion mutant is liposensitive PMID:24273168
- ATP11: null, systematic mutation set, deletion mutant is liposensitive PMID:24273168
- ATP25: null, systematic mutation set, deletion mutant is liposensitive PMID:24273168
- BCS1: null, systematic mutation set, deletion mutant is liposensitive PMID:24273168
- BOL2: null, systematic mutation set, deletion mutant is liposensitive PMID:24273168
- BUB1: null, systematic mutation set, deletion mutant is liposensitive PMID:24273168
- CAT5: null, systematic mutation set, deletion mutant is liposensitive PMID:24273168
- CBP1: null, systematic mutation set, deletion mutant is liposensitive PMID:24273168
- CBP2: null, systematic mutation set, deletion mutant is liposensitive PMID:24273168
- CCE1: null, systematic mutation set, deletion mutant is liposensitive PMID:24273168
- CEM1: null, systematic mutation set, deletion mutant is liposensitive PMID:24273168
- COQ3: null, systematic mutation set, deletion mutant is liposensitive PMID:24273168
- COQ6: null, systematic mutation set, deletion mutant is liposensitive PMID:24273168
- COX11 (Cox11p): null, systematic mutation set, deletion mutant is liposensitive PMID:24273168
- COX18: null, systematic mutation set, deletion mutant is liposensitive PMID:24273168
- COX23: null, systematic mutation set, deletion mutant is liposensitive PMID:24273168
- CRD1: null, systematic mutation set, deletion mutant is liposensitive PMID:24273168
- CSH1: null, systematic mutation set, deletion mutant is liposensitive PMID:24273168
- CTF4: null, systematic mutation set, deletion mutant is liposensitive PMID:24273168
- CTF8: null, systematic mutation set, deletion mutant is liposensitive PMID:24273168
- CTR1: null, systematic mutation set, deletion mutant is liposensitive PMID:24273168
- CYT1: null, systematic mutation set, deletion mutant is liposensitive PMID:24273168
- DEP1: null, systematic mutation set, deletion mutant is liposensitive PMID:24273168
- ELO2: null, systematic mutation set, deletion mutant is liposensitive PMID:24273168
- ELP3: null, systematic mutation set, deletion mutant is liposensitive PMID:24273168
- EMP24: null, systematic mutation set, deletion mutant is liposensitive PMID:24273168
- ERV14: null, systematic mutation set, deletion mutant is liposensitive PMID:24273168
- FES1 (Hsp70 nucleotide exchange factor FES1): null, systematic mutation set, deletion mutant is liposensitive PMID:24273168
- FPS1: null, systematic mutation set, deletion mutant is liposensitive PMID:24273168
- GCN5: null, systematic mutation set, deletion mutant is liposensitive PMID:24273168
- GCR2: null, systematic mutation set, deletion mutant is liposensitive PMID:24273168
- GET1: null, systematic mutation set, deletion mutant is liposensitive PMID:24273168
- GET2: null, systematic mutation set, deletion mutant is liposensitive PMID:24273168
- GET3: null, systematic mutation set, deletion mutant is liposensitive PMID:24273168
- GFD2: null, systematic mutation set, deletion mutant is liposensitive PMID:24273168
- GGC1: null, systematic mutation set, deletion mutant is liposensitive PMID:24273168
- GLO3 (ADP-ribosylation factor GTPase-activating protein): null, systematic mutation set, deletion mutant is liposensitive PMID:24273168
- GOS1: null, systematic mutation set, deletion mutant is liposensitive PMID:24273168
- GRR1: null, systematic mutation set, deletion mutant is liposensitive PMID:24273168
- HAP3: null, systematic mutation set, deletion mutant is liposensitive PMID:24273168
- HOC1: null, systematic mutation set, deletion mutant is liposensitive PMID:24273168
- HSL7: null, systematic mutation set, deletion mutant is liposensitive PMID:24273168
- HTB2: null, systematic mutation set, deletion mutant is liposensitive PMID:24273168
- IES6: null, systematic mutation set, deletion mutant is liposensitive PMID:24273168
- IFM1: null, systematic mutation set, deletion mutant is liposensitive PMID:24273168
- IMP2: null, systematic mutation set, deletion mutant is liposensitive PMID:24273168
- ITR1: null, systematic mutation set, deletion mutant is liposensitive PMID:24273168
- KEX2: null, systematic mutation set, deletion mutant is liposensitive PMID:24273168
- LDB7: null, systematic mutation set, deletion mutant is liposensitive PMID:24273168
- LGE1: null, systematic mutation set, deletion mutant is liposensitive PMID:24273168
- LHP1: null, systematic mutation set, deletion mutant is liposensitive PMID:24273168
- LSM1: null, systematic mutation set, deletion mutant is liposensitive PMID:24273168
- LSM7: null, systematic mutation set, deletion mutant is liposensitive PMID:24273168
- MAY24: null, systematic mutation set, deletion mutant is liposensitive PMID:24273168
- MCT1: null, systematic mutation set, deletion mutant is liposensitive PMID:24273168
- MDJ1: null, systematic mutation set, deletion mutant is liposensitive PMID:24273168
- MDM32 (Mdm32p): null, systematic mutation set, deletion mutant is liposensitive PMID:24273168
- MEC3: null, systematic mutation set, deletion mutant is liposensitive PMID:24273168
- MGR2: null, systematic mutation set, deletion mutant is liposensitive PMID:24273168
- MNN4: null, systematic mutation set, deletion mutant is liposensitive PMID:24273168
- MRP10: null, systematic mutation set, deletion mutant is liposensitive PMID:24273168
- MRPL51 (mitochondrial 54S ribosomal protein mL43 MRPL51): null, systematic mutation set, deletion mutant is liposensitive PMID:24273168
- MRPL7: null, systematic mutation set, deletion mutant is liposensitive PMID:24273168
- MRPL9: null, systematic mutation set, deletion mutant is liposensitive PMID:24273168
- MSW1: null, systematic mutation set, deletion mutant is liposensitive PMID:24273168
- MTM1: null, systematic mutation set, deletion mutant is liposensitive PMID:24273168
- NGG1: null, systematic mutation set, deletion mutant is liposensitive PMID:24273168
- NPL6: null, systematic mutation set, deletion mutant is liposensitive PMID:24273168
- NPR3: null, systematic mutation set, deletion mutant is liposensitive PMID:24273168
- PCP1: null, systematic mutation set, deletion mutant is liposensitive PMID:24273168
- PEP3: null, systematic mutation set, deletion mutant is liposensitive PMID:24273168
- PET117: null, systematic mutation set, deletion mutant is liposensitive PMID:24273168
- PET123: null, systematic mutation set, deletion mutant is liposensitive PMID:24273168
- PET309: null, systematic mutation set, deletion mutant is liposensitive PMID:24273168
- PET54: null, systematic mutation set, deletion mutant is liposensitive PMID:24273168
- PEX6: null, classical genetics PMID:17151231
- PFD1 (prefolding complex chaperone subunit): null, systematic mutation set, deletion mutant is liposensitive PMID:24273168
- PHO23: null, systematic mutation set, deletion mutant is liposensitive PMID:24273168
- PHO80: null, systematic mutation set, deletion mutant is liposensitive PMID:24273168
- QCR7: null, systematic mutation set, deletion mutant is liposensitive PMID:24273168
- QCR8: null, systematic mutation set, deletion mutant is liposensitive PMID:24273168
- RAD6: null, systematic mutation set, deletion mutant is liposensitive PMID:24273168
- RIC1: null, systematic mutation set, deletion mutant is liposensitive PMID:24273168
- RPB9: null, systematic mutation set, deletion mutant is liposensitive PMID:24273168
- RPL8A: null, systematic mutation set, deletion mutant is liposensitive PMID:24273168
- RPS14A: null, systematic mutation set, deletion mutant is liposensitive PMID:24273168
- RPS16A: null, systematic mutation set, deletion mutant is liposensitive PMID:24273168
- RPS28B: null, systematic mutation set, deletion mutant is liposensitive PMID:24273168
- RRP8: null, systematic mutation set, deletion mutant is liposensitive PMID:24273168
- RSC1 (RSC subunit protein RSC1): null, systematic mutation set, deletion mutant is liposensitive PMID:24273168
- RSM22: null, systematic mutation set, deletion mutant is liposensitive PMID:24273168
- RSM27: null, systematic mutation set, deletion mutant is liposensitive PMID:24273168
- RTF1: null, systematic mutation set, deletion mutant is liposensitive PMID:24273168
- RTG2 (Rtg2p): null, systematic mutation set, deletion mutant is liposensitive PMID:24273168
- SAC1: null, systematic mutation set, deletion mutant is liposensitive PMID:24273168
- SAG1 (Sag1p): null, systematic mutation set, deletion mutant is liposensitive PMID:24273168
- SCS7: null, systematic mutation set, deletion mutant is liposensitive PMID:24273168
- SHE3: null, systematic mutation set, deletion mutant is liposensitive PMID:24273168
- SIC1: null, systematic mutation set, deletion mutant is liposensitive PMID:24273168
- SKY1: null, systematic mutation set, deletion mutant is liposensitive PMID:24273168
- SLI15: null, systematic mutation set, deletion mutant is liposensitive PMID:24273168
- SLX8: null, systematic mutation set, deletion mutant is liposensitive PMID:24273168
- SNT1: null, systematic mutation set, deletion mutant is liposensitive PMID:24273168
- SOV1 (Sov1p): null, systematic mutation set, deletion mutant is liposensitive PMID:24273168
- SPF1: null, systematic mutation set, deletion mutant is liposensitive PMID:24273168
- SPT21: null, systematic mutation set, deletion mutant is liposensitive PMID:24273168
- SRB8: null, systematic mutation set, deletion mutant is liposensitive PMID:24273168
- SSN3 (cyclin-dependent serine/threonine protein kinase SSN3): null, systematic mutation set, deletion mutant is liposensitive PMID:24273168
- STP2: null, systematic mutation set, deletion mutant is liposensitive PMID:24273168
- TCO89: null, systematic mutation set, deletion mutant is liposensitive PMID:24273168
- TDA3: null, systematic mutation set, deletion mutant is liposensitive PMID:24273168
- TPS1: null, systematic mutation set, deletion mutant is liposensitive PMID:24273168
- TRP2: null, systematic mutation set, deletion mutant is liposensitive PMID:24273168
- TRP5: null, systematic mutation set, deletion mutant is liposensitive PMID:24273168
- VMA1: null, systematic mutation set, deletion mutant is liposensitive PMID:24273168
- VMA21: null, systematic mutation set, deletion mutant is liposensitive PMID:24273168
- VMA7 (H(+)-transporting V1 sector ATPase subunit F): null, systematic mutation set, deletion mutant is liposensitive PMID:24273168
- VPS51: null, systematic mutation set, deletion mutant is liposensitive PMID:24273168
- VPS52: null, systematic mutation set, deletion mutant is liposensitive PMID:24273168
- VPS61: null, systematic mutation set, deletion mutant is liposensitive PMID:24273168
- VPS63: null, systematic mutation set, deletion mutant is liposensitive PMID:24273168
- VPS64: null, systematic mutation set, deletion mutant is liposensitive PMID:24273168
- VPS69: null, systematic mutation set, deletion mutant is liposensitive PMID:24273168
- VPS71: null, systematic mutation set, deletion mutant is liposensitive PMID:24273168
- VRP1 (Vrp1p): null, systematic mutation set, deletion mutant is liposensitive PMID:24273168
- WSS1: null, systematic mutation set, deletion mutant is liposensitive PMID:24273168
- YAF9: null, systematic mutation set, deletion mutant is liposensitive PMID:24273168
- YBL094C: null, systematic mutation set, deletion mutant is liposensitive PMID:24273168
- YBL100C: null, systematic mutation set, deletion mutant is liposensitive PMID:24273168
- YBR144C: null, systematic mutation set, deletion mutant is liposensitive PMID:24273168
- YBR196C-A (uncharacterized protein): null, systematic mutation set, deletion mutant is liposensitive PMID:24273168
- YDL009C (uncharacterized protein): null, systematic mutation set, deletion mutant is liposensitive PMID:24273168
- YDL041W: null, systematic mutation set, deletion mutant is liposensitive PMID:24273168
- YDR149C: null, systematic mutation set, deletion mutant is liposensitive PMID:24273168
- YDR230W: null, systematic mutation set, deletion mutant is liposensitive PMID:24273168
- YDR417C: null, systematic mutation set, deletion mutant is liposensitive PMID:24273168
- YER084W: null, systematic mutation set, deletion mutant is liposensitive PMID:24273168
- YGR219W: null, systematic mutation set, deletion mutant is liposensitive PMID:24273168
- YLR184W: null, systematic mutation set, deletion mutant is liposensitive PMID:24273168
- YLR202C: null, systematic mutation set, deletion mutant is liposensitive PMID:24273168
- YLR374C: null, systematic mutation set, deletion mutant is liposensitive PMID:24273168
- YML094C-A: null, systematic mutation set, deletion mutant is liposensitive PMID:24273168
- YMR031W-A: null, systematic mutation set, deletion mutant is liposensitive PMID:24273168
- YMR135W-A: null, systematic mutation set, deletion mutant is liposensitive PMID:24273168
- YNL198C: null, systematic mutation set, deletion mutant is liposensitive PMID:24273168
- YNL296W: null, systematic mutation set, deletion mutant is liposensitive PMID:24273168
- YOR331C: null, systematic mutation set, deletion mutant is liposensitive PMID:24273168

Phenotype: resistance to chemicals: decreased (palmitoleate)
Parent terms: is a resistance to chemicals: decreased
